Organism: Schizosaccharomyces pombe
Source: PomBase single-locus phenotype annotations

Genes whose perturbation gives this phenotype (3):
- pap1 (DNA-binding transcription factor, oxidative stress-responsive Pap1/Caf3): pap1delta (deletion, Substance quantification) PMID:12855726
- ntp1 (alpha,alpha-trehalase Ntp1): ntp1-I104A (amino_acid_mutation, Not assayed or wild type, Substance quantification) PMID:15965643
- atf1 (Atf-CREB family transcription factor Atf1): atf1delta (deletion, Substance quantification) PMID:12855726

Phenotype: normal cellular trehalose level during cellular response to salt stress
A cell phenotype observed in the vegetative growth phase of the life cycle in which the amount of trehalose measured in a cell is normal (i.e. indistinguishable from wild type) when the cell is subject to salt stress.
Identifier: FYPO:0003461
Synonyms: normal cellular trehalose level during cellular response to salt stress during vegetative growth
Parent terms: is a normal cellular trehalose level
